PMC9632455-hoac043 Supplementary st3.xlsx-Down-regulated genes-Unnamed 5
Homo sapiens, Enrichr library Rummagene signatures

Study: PMC9632455
Set type: gene sets mined from supplementary tables of open-access papers
Resource: https://rummagene.com/

Labelled down (93):
PMEPA1 GTSE1 OLFM1 TPX2 PRC1 KLK4 TRIB2 MXD3 CDKN3 STMN1 H4C5 PHGDH HJURP CD34 TCEAL5 CDCA3 H4C4 ANLN SPC25 TMEM106C PIMREG RRM2 ECM1 IL33 AURKB
HMGB2 HEYL GLT8D2 BEX1 BEX2 DMC1 TMSB15A CALB2 H1-1 GINS2 CSRP2 H4C11 NCAPH H4C15 COL14A1 DIO2 H4C13 SLC16A12 PTCH2 DSN1 AURKA DHFR GLI1 DLGAP5 ANO4
H4C2 MTUS1 NNAT PTCH1 H4C9 LIG1 PLK2 CA4 MNS1 TROAP CENPK HIGD1B SGO1 H4C16 KCNIP1 CDCA5 CENPM CDC25C CENPN NREP MAD2L1 CORIN TCF19 H4C14 MFAP2
NUSAP1 DHFR2 H4C1 FOXS1 PENK HMGB3 RBP7 H4C12 SHISAL2A CDC45 HOPX PAMR1 RAD51AP1 NEFM EDN3 H4C3 H4C6 H4C8
